Set: Congenital dislocation of the patella
Species: Homo sapiens
Database: Enrichr library Rare Diseases AutoRIF ARCHS4 Predictions
Set type: genes associated with a disease
Resource: https://amp.pharm.mssm.edu/geneshot/

Genes (200):
ADH1A, ITIH4, CYP4F2, WNK1, ARG1, ADI1, TMPRSS6, FETUB, CERS2, UGT2B15, TRRAP, SERPINC1, ACSM2A, C8B, PROS1, PON1, MACROH2A1, APOA5, CYP2C18, PGLYRP2, UROC1, APCS, CYP2C9, FMO3, SERPINA11,
TGOLN2, FLII, ACTN4, TAGLN2, DIO1, SAA4, ZDHHC5, APOC3, APOC4, CNOT1, TRAPPC10, CYP2J2, INHBC, LRRC59, MASP2, KDM5C, GBP7, CES1P1, GJB1, FAH, LRBA, IGFALS, MAT1A, HRG, ANKRD52,
AGXT, SRCAP, ELF1, PIEZO1, GCN1, CYP2E1, ORM2, SLC22A1, CYP4A22, EHHADH, STEAP3, CYP4A11, CT47A11, EIF4G1, HPD, SHMT1, HNRNPL, CFHR5, HPX, OGDH, BHMT2, CPB2, C4BPA, HGD, RBP5,
SLC2A2, HUWE1, C6, NPLOC4, ADH6, TDO2, PLGLB2, CES1, MFN2, XK, CYP3A7, TFDP1, HP, UGT1A9, ADH4, GNMT, PROC, C8A, DPYS, CYP8B1, BAAT, GANAB, SLC28A1, F13B, NUP210,
HAO2, BHMT, ACSM5, MBL2, PDCD6IP, CDK5RAP2, FAM120A, DIAPH1, AMBP, ESYT2, PTGS1, ACSM2B, ABCB4, EIF2AK1, SRRM2, SLC10A1, KNG1, SERPINA4, VTN, CFHR2, TMEM176A, ANG, DNM2, TMBIM1, HNRNPUL1,
SLC40A1, SEC16A, PRRC2A, APOC4-APOC2, ACOT12, ENTPD5, SLC27A2, DDX11, UGT2B4, PRKDC, ACADVL, ADH1C, UPF1, AKR1C4, PRPF8, MGAT4B, CFH, BLTP2, UBE3C, HDGF, ANO6, AADAC, HDLBP, SUPT6H, GLYATL1,
HPR, C3P1, SLC22A7, ANGPTL3, SLC38A3, VWA8, UGT1A4, UGT2B7, CLUH, MYH9, TST, TLN1, STIM1, INCENP, ITIH1, RP4-608O15.3, PCGF5, CYP2D6, MAOB, PLG, MTND4P20, ZFP91, GYS2, HAO1, AFM,
AGXT2, AC236040.1, SELP, NCAPD3, CYP2A6, PCK2, SLCO1B1, SLK, GLYAT, PAH, ORM1, ITPR3, CYP2C8, ATXN2L, EPHX1, UBR4, CFHR1, STOM, F2, OTC, F9, ESYT1, INPPL1, RTP3, HSD17B6
